Gene set: odf1
Organism: Homo sapiens
Source: Harmonizome dataset GeneRIF Biological Term Annotations
Set type: biological term
Association: gene-biological term associations from literature-supported statements describing functions of genes
Measurement: association by literature curation
outer dense fiber of sperm tails 1. The outer dense fibers are cytoskeletal structures that surround the axoneme in the middle piece and principal piece of the sperm tail. The fibers function in maintaining the elastic structure and recoil of the sperm tail as well as in protecting the tail from shear forces during epididymal transport and ejaculation. Defects in the outer dense fibers lead to abnormal sperm morphology and infertility. The human outer dense fibers contains at least 10 major proteins and this gene encodes the main protein. [provided by RefSeq, Jul 2008] (NCBI Entrez Gene Database, 4956)

Genes (3):
- ODF1 (outer dense fiber of sperm tails 1)
- LEMD1 (LEM domain containing 1)
- SPATA19 (spermatogenesis associated 19)
